positive regulation of synapse assembly
Gallus gallus, Gene Ontology annotations

Any process that activates, maintains or increases the frequency, rate or extent of synapse assembly, the aggregation, arrangement and bonding together of a set of components to form a synapse.

Identifier: GO:0051965
Synonyms: positive regulation of synapse biogenesis; positive regulation of synaptogenesis; up regulation of synapse assembly; up-regulation of synapse assembly; upregulation of synapse assembly
Parent terms: is a positive regulation of nervous system development; is a regulation of synapse assembly; is a positive regulation of cell junction assembly
Regulates: positively regulates synapse assembly
Child terms with annotated genes: positive regulation of synaptic assembly at neuromuscular junction (1); positive regulation of excitatory synapse assembly (1); positive regulation of inhibitory synapse assembly (1)
Aspect: biological process
Evidence codes: IBA biological aspect of ancestor; IEA electronic annotation; ISS sequence or structural similarity

Genes annotated directly (4):
- EPHB2 (EPH receptor B2): involved in, IEA; ISS
- EPHB3 (EPH receptor B3): involved in, IEA; ISS
- EPHB1 (EPH receptor B1): involved in, IEA; ISS
- SRPX2 (sushi repeat containing protein, X2): involved in, IBA; IEA

Genes annotated directly: involved in, IEA (5):
- CUX2 (cut like homeobox 2)
- DLG5 (discs large MAGUK scaffold protein 5)
- EFNA5 (ephrin A5)
- GRID2 (glutamate ionotropic receptor delta type subunit 2)
- IL1RAP (interleukin 1 receptor accessory protein)

Genes annotated directly: involved in, IBA (9):
SLITRK5 GHRL CLSTN3 SLITRK6 CLSTN1 LOC121106448 SLITRK4 SLITRK1 LOC107054133

Further genes annotated to more specific terms (3):
AGRN, SEMA4D, VSTM5
